MP_ABNORMAL_BODY_LENGTH
Mus musculus, MSigDB 2026.2.Mm, Mammalian Phenotype Ontology

any anomaly in the measure of the head and trunk (head, thorax and abdomen) in the rostral-caudal direction

Exact source: MP:0001256

Members (556):
4833420G17Rik, 4931422A03Rik, a, Abhd16a, Abhd5, Abhd8, Ablim3, Acap3, Acat2, Acbd5, Acot8, Acox1, Acsl3, Acsl4, Adam17, Adamts10, Adamtsl2, Adgrg5, Adnp, Adnp2, Adprs, Akap11, Akt2, Aldh1a2, Aldob,
Amotl2, Ank, Ankrd11, Ankrd26, Ankrd9, Ap2s1, Apoe, Aqp7, Arhgap10, Arhgap18, Arid1b, Arid5b, Arl4d, Arnt2, Arpc1b, Arrdc3, Asic3, Asic4, Aspa, Ass1, Atf4, Atp10a, Atr, Auts2, Axin1,
Axin2, Baz2b, Bbx, Bcar3, Bcorl1, Bgn, Bmp2, Bmp6, Bmper, Bnip3l, Bpifb6, Bptf, Bscl2, Btbd9, Camsap3, Cbarp, Cbfa2t2, Cbx7, Cd248, Cd300c, Cdh11, Cdh23, Cdk4, Cdo1, Cdyl2,
Cep19, Cep63, Cfl2, Cftr, Chd2, Chd7, Chst14, Chsy1, Chsy3, Cidea, Clcn1, Clcn7, Cldn12, Cldn7, Clic5, Clip2, Clpp, Cnga3, Cnot3, Cnot4, Col1a1, Col24a1, Col2a1, Col6a3, Col9a3,
Colec10, Commd3, Cpap, Cpe, Creb3, Crtc3, Csgalnact1, Csmd3, Csnk1g3, Csnk2a1, Cstb, Ctbp1, Cul3, Cxcl14, Cxcr1, Cyp27b1, Cyp2c38, Daam2, Dagla, Dclk1, Degs1, Deup1, Dgat2, Dgki, Dis3l2,
Dlg1, Dll1, Dll3, Dmbx1, Dmp1, Dnajc10, Dnase1l2, Dnm3os, Dock7, Dok7, Dph6, Dpp3, Drd2, Dse, Duoxa2, Dus1l, Dusp16, Dusp8, Dym, Dyrk1a, Ear2, Ebf4, Ecrg4, Egr1, Eif4h,
Elp1, Elp2, Enam, Epb41l4b, Epha3, Esr1, Esr2, Etl4, Evc, Evc2, Eya3, Fahd2a, Fam163a, Fam20c, Fancl, Fbn2, Fbxl19, Fbxo38, Fgf21, Fgf23, Fgfr3, Fgfr4, Fgl1, Fhip1b, Fjx1,
Fndc3a, Fosb, Fto, Fzd9, G2e3, G6pc3, Gatm, Gcg, Gh, Ghr, Ghrh, Ghrhr, Gigyf2, Glb1l3, Glce, Gmds, Gnas, Gnaz, Gnl1, Gnptab, Golga2, Gper1, Gpsm1, Gpx1, Grb2,
Greb1, Grik3, Grik5, Grk5, Gsk3a, Gusb, Gys1, Hand1, Hcn2, Hdac8, Hdgfl3, Hectd3, Hes1, Hes7, Hfe, Hhatl, Hip1, Hltf, Hmbs, Hmgxb4, Hnrnpa1, Hook3, Hpdl, Hps6, Hspg2,
Htr2c, Htr6, Id4, Igf1, Igf2bp1, Igf2bp2, Il17rc, Il1r1, Il2ra, Il6st, Il9r, Immp2l, Inpp1, Inppl1, Insig1, Insig2, Iqsec3, Irs1, Itgb1, Itgb1bp1, Itpr3, Jarid2, Kat14, Kbtbd8, Kdm3b,
Kdm4b, Kdm5b, Kl, Klhl12, Kmt2d, Kmt5b, Kng2, Kras, L2hgdh, Lbr, Lep, Lepr, Lfng, Lgmn, Lin28a, Lingo2, Lmod3, Lrch3, Lrig1, Lrrc3, Lrrc56, Lta, Lta4h, Ltbp1, Lyrm2,
Lyz3, Lztfl1, Lztr1, M1ap, Macroh2a2, Maf1, Mamld1, Map4k5, Mapk8, Mark2, Masp1, Mbd6, Mc3r, Mc4r, Med28, Mesp2, Mettl5, Mex3c, Mfsd2a, Miga2, Minar2, Mir92-1, Mllt10, Mmaa, Mmd,
Mmp2, Mob1a, Mocs2, Mplkip, Mpzl3, Mrap2, Mreg, Mrps17, Msi2, Mstn, Msto1, mt-Tk, Myc, Mycn, Myo6, Mysm1, Nacad, Ndc1, Ndufs4, Negr1, Nek1, Nexmif, Nfx1, Nfxl1, Nhp2,
Nkx3-2, Nppc, Npr2, Npr3, Nr2e1, Nrn1, Nsun2, Nup133, Ogt, Ola1, Opa3, Orai1, Otp, Oxr1, P3h1, Pals2, Pappa, Pappa2, Papss2, Pax6, Pcdhb13, Pcif1, Pcm1, Pcnt, Pdcd6ip,
Pde5a, Pdxdc1, Pdzd8, Peli1, Penk, Pfkm, Phex, Phf2, Phf20l1, Phf6, Phip, Phkg1, Phrf1, Pias2, Pik3ca, Pik3r1, Pitx3, Plag1, Plcb1, Plin4, Plvap, Pmm2, Pnpla1, Pnpla8, Poc1a,
Pofut1, Pofut4, Pole4, Pomc, Postn, Ppargc1a, Ppia, Ppp1r3a, Ppp2r2a, Ppp5c, Prcp, Prelp, Prepl, Prickle1, Prkar1a, Prkg2, Prlhr, Prmt3, Prss53, Psen1, Ptp4a2, Ptpn11, Pus1, Pxylp1, Qsox1,
Rab24, Rab6b, Rack1, Raf1, Rasal3, Rdh1, Recql4, Rgs17, Rhobtb3, Ripply2, Rit1, Rnd2, Rnf10, Rnf31, Ror2, Rp9, Rpl38, Rps6ka3, Rps6kc1, Rreb1, Ryr1, Samd4, Saxo1, Sbf1, Scube2,
Sel1l2, Selenop, Selenot, Septin5, Sergef, Serinc1, Serpinb7, Sertad3, Setd3, Sgta, Sim1, Sirt6, Slc13a5, Slc20a2, Slc25a21, Slc29a1, Slc35d1, Slc38a10, Slc38a3, Slc6a8, Slc7a13, Smarcal1, Smg1, Smoc2, Smpd3,
Sms, Snd1, Snph, Snx10, Snx11, Socs2, Sod2, Son, Sos1, Sox21, Sox4, Spag17, Spag7, Sparc, Spin4, Spn, Sppl3, Spred2, Sptan1, Sqstm1, St14, Stard4, Stau2, Stc2, Stim1,
Stk36, Stra6, Sugt1, Sult2a8, Surf1, Synm, Tacc3, Tbx18, Tbx6, Tcf20, Tet1, Tex2, Thra, Thrb, Thsd7b, Timm50, Tlcd3b, Tmem106b, Tmem119, Tmem138, Tmem178b, Tmem184b, Tmem248, Tmem68, Tmem8b,
Tmprss15, Tnf, Tnfrsf11b, Tnik, Tnrc6b, Tpd52l2, Tph2, Traf4, Traf6, Trappc2, Trappc2l, Trim56, Trim8, Trp53inp2, Trpm6, Tshr, Tsn, Tsnax, Ttc28, Tut4, Twsg1, Txndc16, Txndc2, Ubb, Ube2j2,
Ube3b, Ube3c, Uhrf2, Unc79, Unc80, Unk, Upb1, Uso1, Usp1, Usp42, Vipr2, Vps13b, Vps37a, Vti1a, Wnt11, Wnt3a, Wnt5a, Xpnpep1, Ypel2, Ypel3, Zbtb16, Zbtb20, Zc3h14, Zfp174, Zfp202,
Zfp383, Zfp469, Zfp91, Zhx3, Zmym4, Zzef1
